Compound: US8889696, Staurosporine
Species: Homo sapiens
Database: Probes & Drugs

Targets (39):
- ABL1 (ABL proto-oncogene 1, non-receptor tyrosine kinase): biochemical pActivity 6.8
- BLK (BLK proto-oncogene, Src family tyrosine kinase): biochemical pActivity 7.56
- BTK (Bruton tyrosine kinase): biochemical pActivity 8.3
- CAMK2G (calcium/calmodulin dependent protein kinase II gamma): biochemical pActivity 9.15
- CCND1 (cyclin D1): biochemical pActivity 8.39
- CCNE1 (cyclin E1): biochemical pActivity 8.41
- CCNH (cyclin H): cellular pActivity 9.0
- CDK2 (cyclin dependent kinase 2): biochemical pActivity 8.41
- CDK4 (cyclin dependent kinase 4): biochemical pActivity 8.39
- CDK6 (cyclin dependent kinase 6): biochemical pActivity 6.62
- CDK7 (cyclin dependent kinase 7): cellular pActivity 9.0
- ERBB2 (erb-b2 receptor tyrosine kinase 2): biochemical pActivity 7.2
- FGFR1 (fibroblast growth factor receptor 1): biochemical pActivity 8.1
- FGFR3 (fibroblast growth factor receptor 3): biochemical pActivity 7.81
- FLT3 (fms related receptor tyrosine kinase 3): biochemical pActivity 9.45
- IRAK1 (interleukin 1 receptor associated kinase 1): biochemical pActivity 6.68
- IRAK4 (interleukin 1 receptor associated kinase 4): biochemical pActivity 7.8
- JAK1 (Janus kinase 1): biochemical pActivity 9.1
- JAK2 (Janus kinase 2): biochemical pActivity 9.48
- JAK3 (Janus kinase 3): biochemical pActivity 10.72
- KDR (kinase insert domain receptor): biochemical pActivity 7.4
- KIT (KIT proto-oncogene, receptor tyrosine kinase): biochemical pActivity 9.74
- LCK (LCK proto-oncogene, Src family tyrosine kinase): biochemical pActivity 7.74
- LYN (LYN proto-oncogene, Src family tyrosine kinase): biochemical pActivity 7.61
- MAP3K5 (mitogen-activated protein kinase kinase kinase 5): biochemical pActivity 8.2
- MST1R (macrophage stimulating 1 receptor): biochemical pActivity 5.75
- NEK1 (NIMA related kinase 1): biochemical pActivity 6.59
- PDGFRB (platelet derived growth factor receptor beta): biochemical pActivity 8.51
- PIM3 (Pim-3 proto-oncogene, serine/threonine kinase): biochemical pActivity 9.24
- PLK1 (polo like kinase 1): biochemical pActivity 5.43
- PLK2 (polo like kinase 2): biochemical pActivity 6.09
- PRKCZ (protein kinase C zeta): biochemical pActivity 6.69
- RET (ret proto-oncogene): biochemical pActivity 5.89
- RPS6KA1 (ribosomal protein S6 kinase A1): biochemical pActivity 9.72
- SRC (SRC proto-oncogene, non-receptor tyrosine kinase): biochemical pActivity 8.42
- SRPK1 (SRSF protein kinase 1): biochemical pActivity 7.66
- TEK (TEK receptor tyrosine kinase): biochemical pActivity 6.14
- WNK2 (WNK lysine deficient protein kinase 2): biochemical pActivity 5.09
- ZAP70 (zeta chain of T cell receptor associated protein kinase 70): biochemical pActivity 7.06
